Kinase: PKN2 (protein kinase N2)
Organism: Homo sapiens
Source: KEA3, prePPI library
Content: binding partners predicted by PrePPI

Interacting proteins (579):
SEC61A1, WDR47, PPWD1, SPTBN1, YWHAZ, ROCK2, CDC5L, RAD21, BTF3, OGT, CDK5R1, FEM1C, LYN, SMARCE1, NCK2, EPRS1, WDR33, HMGB1, PDCD6IP, SMARCA5, PLCG1, PHIP, KRIT1, CDK17, RAB8B,
HSPA13, STX7, MAPK12, ANKRD12, MAP4K5, FRS2, WDR20, PDK1, LSM4, BARD1, VAPB, SRC, UBTF, TRMT1L, AKT1, MAP3K4, CHGB, YWHAB, ANKRD17, CDK6, GRK5, HDAC5, MAP2K7, SMAD3, CDK1,
RAP1B, TRIO, KTN1, PIK3CA, FER, BCLAF1, H2AZ2, MINK1, AAK1, MAPK11, WDR48, PRP4K, NEDD4, IGF1R, ASB14, SRSF1, CSE1L, PRKCZ, TBL1XR1, MAP3K5, RASA1, EED, YWHAE, PKN3, ANKRD10,
CAMKK2, PPP1R16A, HDAC1, DDX3X, TRIB1, RHOQ, PIK3CB, GOLGA4, MARK3, STK3, SUMO1, ADNP, FAM91A1, CDC42BPG, HECW2, MAPKAPK5, ALK, YWHAG, NEK6, RAB18, WEE1, CLK1, CAMK2A, MYO9B, HEXIM1,
VRK2, PLK4, PRKG2, GNAI3, NUP43, CHUK, XPO1, GLS, FYN, MAP3K2, NBN, TBK1, ACVR1C, RPS6KB1, GAPVD1, PPP1R2B, DYNC1LI2, MAP3K3, SYK, HSPH1, FAM193B, FTL, ACVR1, MAP4K2, PRKD2,
SNRK, PRKAA1, EEF1D, MAPK13, PAK4, CHMP7, TAOK1, NEK9, HIPK3, NEK1, RIOK3, GRK6, H2AZ1, MOB4, HSPA4, RPTOR, PAFAH1B1, DAPK1, ITCH, ACBD3, IPO5, TLN1, CCNE1, MAPK10, CHMP2B,
ASB7, DIABLO, DDR2, STK38, CCDC136, TNKS, ING2, NEK3, ANKIB1, EEF1G, APAF1, PPP1CB, TGFBR1, MAP2K1, GSK3B, PLK1, GNB4, PPP2CA, WASF1, PTPN13, EIF2AK2, HMGB3, MAP4K3, MAP3K8, MAPK1,
CEP128, THOC1, CDK12, USP11, MPHOSPH8, STK25, DEK, DYNC1I2, STK38L, LATS2, RAC3, COPB1, EEF1A1, PRKAA2, APC, SRPK2, DYNC1H1, SKAP1, HSPA8, LIN7C, SCYL3, RPS6KA3, SHC1, CEP19, KALRN,
TAB2, TESK2, MASTL, AURKA, FBXW2, CUL4A, SNX2, IKBKE, MAN2A1, ABL1, CCND3, PCF11, RABL3, FRMPD2, GNB5, RAD23B, HSPA5, IRAK3, PDPK2P, PLA2G12A, RIPK2, ROCK1, ANKRD49, HSPA9, NEK7,
BMPR1B, ACTN4, EIF3G, SNX6, CSNK1A1, KIF5B, GIN1, RAB33B, PRKDC, RPAP3, RAB6A, ELAVL1, CDK2, KARS1, ING4, CSK, STK17A, SCYL2, SNX1, WASHC2A, NLK, PDPK1, PDGFRB, PRKCD, LSM2,
BBX, CDK8, CDK7, ANKRD36B, CREB3L1, BRAF, SOS2, LSM7, USF3, CCT6A, CREBBP, TLK1, DNAJB14, RPS6KA5, PRKACG, RAB11A, MARS1, ASB8, TCERG1, PRKD1, ACAP2, PKN1, TSSK6, HSP90AB1, ATP2A2,
NUAK1, UNK, WNK1, ERLIN1, CCNG1, REV1, CLK2, ASPH, UBR2, TAF1, RAB12, STAT1, RYK, CDK9, NBEAL1, PPP1R12A, ING5, TRIM28, LSM3, OXSR1, RPL27A, TRIB3, STK33, CTR9, PXK,
PRKCH, NEK4, CAB39, EMC2, MAP3K20, MAP2K5, KRAS, BTRC, FRK, MBOAT7, BRD10, BMX, GABPB1, ARHGAP5, PRKD3, CSNK1G3, CAND1, ANKRD13C, JAK1, PRPF40A, ULK2, CKAP4, PRKCB, YWHAQ, DYRK1A,
MIER1, RANBP2, CAPN7, CUL4B, MAP2K4, RB1CC1, NCKAP1, PAK3, FGFR2, CAMKK1, SIK3, CSNK1G1, CDC42BPB, MAP4K4, PLS3, PRKCE, PDIK1L, WDR74, PRKCA, DNAJC13, CCNB1, AKT2, ROR1, KIDINS220, TRAF6,
STK4, HMGXB4, IARS1, STK32A, UHMK1, IBTK, TNIK, CASK, PRKX, RBBP4, GNAI2, MDM2, PAK2, CLK4, HSPA14, DARS1, HDAC2, MKNK1, PTEN, PRKCQ, VCP, MATR3, PRKCG, MRE11, H2AX,
BMP2K, CDC42, TGFBR2, RAB1A, SIRT1, RAC1, CHEK1, CSNK1E, LRRK2, CCNG2, ILK, APPBP2, MAST4, RUFY1, PIK3R4, CEBPA, SGPL1, PTK2B, EZR, STK26, CETN2, GNB1, CCNT1, PRKACB, PAN3,
RPS6KA1, TAF5, ITK, CREB1, WNK2, RPE, ARFIP1, CEP44, MAP2K6, LIMK2, GNAQ, SLK, ATR, NAA16, PAK1, MAPK3, CYP1A1, PRKCI, PIK3R1, PPM1B, CCND1, EEF1E1, PRKAB1, BMPR1A, PRKAR2A,
CRNKL1, CSNK2A1, RIPK1, SRPK1, PALS1, FCHO2, AURKB, TLK2, RHOC, CAMK2D, NFKB1, TBL1X, DAPK3, BUB1B, CUL1, TTC33, NFE2L2, PTPN2, DNAJC21, IRAK1, VARS1, MAP3K7, NPM1, RPS6KC1, RAI14,
BMPR2, PIM1, PLK3, MAP2K3, PSMD1, ANKRD28, TAOK3, SGK1, LSM6, TTBK2, RHOA, KIT, GRK2, PPP2R5C, NEK11, ATP1B1, TPM1, H3-3A, STX6, NCK1, PHKG2, CUL3, LATS1, BAIAP2L2, PDCD10,
JAK2, CTNNB1, HIPK1, ABI1, PKN2, PTPN11, ATM, VRK1, TNPO1, STAT3, PTK2, PRKAR2B, CAMK1D, PCM1, TRPM7, SOAT1, NRAS, AKT3, PPP1R2, CHD1, TMUB1, MKNK2, CASP3, SIN3A, PPP2R1A,
IRAK4, DYNC2LI1, MAP3K1, STK39, MAPK9, STK24, CPAP, STK11, DNAJC3, MELK, TERF2, CDC27, SLF1, MAPK8, CTNNA1, CSNK1D, MYLK, RPS6KA4, MAPK6, GRK4, ARAF, YES1, GABPB2, TNKS2, PRKACA,
CILK1, CEP162, MARK2, SMAD4, ACTN1, GRB2, IKBKB, EIF2AK4, MAP3K10, NEK10, CDK13, APP, KDM6A, CALU, SMAD2, TBCK, FGFR1, THBS3, STX12, MAPK14, MIB1, WAC, HSP90AA1, ZDHHC17, RAP1A,
RAF1, SKIC3, CDK14, EGFR, AKAP9, STK35, RARS1, SNW1, UQCRC2, RND3, DYRK2, RPS6KB2, DAPK2, BRWD1, CDC42BPA, CCNT2, STK17B, HACE1, LARS1, TRAM1, CSNK2A2, EP300, EML4, SGK3, RHOT1,
GTF2A1, CRK, CUL5, MRPL47
